VGLL1 (vestigial like family member 1)
Homo sapiens, TransmiR v3, ChIP-seq

Level 1: binding at a predicted promoter (80):
- hsa-let-7g
- hsa-mir-12118
- hsa-mir-12136
- hsa-mir-1263
- hsa-mir-1273c
- hsa-mir-1293
- hsa-mir-1305
- hsa-mir-1469
- hsa-mir-146a
- hsa-mir-181a-1
- hsa-mir-181b-1
- hsa-mir-184
- hsa-mir-203b
- hsa-mir-28
- hsa-mir-30a
- hsa-mir-3142
- hsa-mir-3151
- hsa-mir-3193
- hsa-mir-3196
- hsa-mir-3198-2
- hsa-mir-335
- hsa-mir-345
- hsa-mir-3614
- hsa-mir-3666
- hsa-mir-3688-2
- hsa-mir-371a
- hsa-mir-372
- hsa-mir-373
- hsa-mir-378j
- hsa-mir-3927
- hsa-mir-4256
- hsa-mir-4282
- hsa-mir-4438
- hsa-mir-4451
- hsa-mir-4452
- hsa-mir-4465
- hsa-mir-4472-2
- hsa-mir-4486
- hsa-mir-4668
- hsa-mir-4693
- hsa-mir-4708
- hsa-mir-4729
- hsa-mir-4739
- hsa-mir-4761
- hsa-mir-4787
- hsa-mir-4802
- hsa-mir-5002
- hsa-mir-5009
- hsa-mir-5010
- hsa-mir-5087
- hsa-mir-5094
- hsa-mir-5189
- hsa-mir-548ap
- hsa-mir-548at
- hsa-mir-548e
- hsa-mir-548v
- hsa-mir-548z
- hsa-mir-5705
- hsa-mir-587
- hsa-mir-603
- hsa-mir-6083
- hsa-mir-614
- hsa-mir-629
- hsa-mir-646
- hsa-mir-649
- hsa-mir-6509
- hsa-mir-661
- hsa-mir-6737
- hsa-mir-6772
- hsa-mir-6812
- hsa-mir-6829
- hsa-mir-6863
- hsa-mir-7-3
- hsa-mir-7845
- hsa-mir-8086
- hsa-mir-9-3
- hsa-mir-9851
- hsa-mir-9898
- hsa-mir-9902-1
- hsa-mir-9902-2

Level 2: binding at a promoter supported by high-throughput data (19):
- hsa-mir-1914
- hsa-mir-203a
- hsa-mir-21
- hsa-mir-301a
- hsa-mir-324
- hsa-mir-4259
- hsa-mir-4457
- hsa-mir-4485
- hsa-mir-4512
- hsa-mir-454
- hsa-mir-4756
- hsa-mir-4789
- hsa-mir-554
- hsa-mir-5692b
- hsa-mir-589
- hsa-mir-647
- hsa-mir-6719
- hsa-mir-934
- hsa-mir-937
